Organism: Xenopus tropicalis
Source: Gene Ontology annotations
Aspect: biological process
Evidence codes: ISS sequence or structural similarity

Genes annotated directly (1):
- agtpbp1 (ATP/GTP binding carboxypeptidase 1): acts upstream of or within, ISS

GO term: cerebellar Purkinje cell differentiation
The process in which neuroblasts acquire specialized structural and/or functional features that characterize the mature cerebellar Purkinje cell. Differentiation includes the processes involved in commitment of a neuroblast to a Purkinje cell fate. A Purkinje cell is an inhibitory GABAergic neuron found in the cerebellar cortex that projects to the deep cerebellar nuclei and brain stem.
Identifier: GO:0021702
Parent terms: is a cell differentiation in hindbrain; is a central nervous system neuron differentiation; is a GABAergic neuron differentiation; part of cerebellar Purkinje cell layer formation
